Naive B cell, Eye
Homo sapiens, CellMarker 2.0

Cell Ontology: CL:0000788
Papers: Intraocular dendritic cells characterize HLA-B27-associated acute anterior uveitis. eLife 2021 (PMID 34783307)
Tissue: Eye
Condition: normal

Marker genes (1):
- MS4A1 (membrane spanning 4-domains A1): experiment (PMID 34783307)
